GUCA1A
Homo sapiens, Harmonizome dataset Pathway Commons Protein-Protein Interactions

guanylate cyclase activator 1A (retina). This gene plays a role in the recovery of retinal photoreceptors from photobleaching. In the recovery phase, the phototransduction messeneger cGMP is replenished by retinal guanylyl cyclase-1 (GC1). GC1 is activated by decreasing Ca(2+) concentrations following photobleaching. The protein encoded by this gene, guanylyl cyclase activating protein 1 (GCAP1), mediates the sensitivity of GC1 to Ca(2+) concentrations. GCAP1 promotes activity of GC1 at low Ca(2+) concentrations and inhibits GC1 activity at high Ca(2+) concentrations. Mutations in this gene cause autosomal dominant cone dystrophy (COD3); a disease characterized by reduced visual acuity associated with progressive loss of color vision. Mutations in this gene prohibit the inactivation of RetGC1 at high Ca(2+) concentrations; causing the constitutive activation of RetGC1 and, presumably, increased cell death. This gene is expressed in retina and spermatagonia. [provided by RefSeq, Feb 2009] (NCBI Entrez Gene Database, 2978)

Link: http://www.ncbi.nlm.nih.gov/gene/2978
Set type: interacting protein
Association: protein-protein associations from low-throughput or high-throughput protein-protein interaction data
Measurement: association by data aggregation

Genes (4):
- GUCY2D (guanylate cyclase 2D, retinal)
- PRKG1 (protein kinase cGMP-dependent 1)
- PRKG2 (protein kinase cGMP-dependent 2)
- TUBA4A (tubulin alpha 4a)
